L-serine biosynthetic process (GO:0006564)
Mus musculus, miEAA, GO Annotations indirect mature

microRNAs (4):
mmu-miR-34b-5p, mmu-miR-450b-3p, mmu-miR-1953, mmu-miR-3100-5p
